congenital heart defects, hamartomas of tongue, and polysyndactyly
Drosophila melanogaster, Alliance of Genome Resources disease annotations

A syndrome characterized by congenital heart defects, hamartomas of tongue, and polysyndactyly that has material basis in homozygous or compound heterozygous mutation in the WDPCP gene on chromosome 2p15.

Identifier: DOID:0111591
Synonyms: CHDTHP; heart defect, tongue hamartoma and polysyndactyly; heart defect-tongue hamartoma-polysyndactyly syndrome; Orstavik Lindemann Solberg syndrome; Ostravik-Lindemann-Solberg syndrome
Parent terms: is a autosomal recessive disease; is a syndactyly; is a congenital heart disease; is a syndrome; is a hamartoma; is a Tongue Neoplasms
Evidence codes: IEA electronic annotation

Associated genes (1):
- frtz (fritz): implicated via orthology, IEA based on WDPCP (Hsa)
